# OCRL

Organism: Homo sapiens
Source: miEAA, miRTarBase mature

microRNAs (55):
hsa-miR-106b-5p hsa-miR-10a-5p hsa-miR-1245a hsa-miR-1251-3p hsa-miR-15a-5p hsa-miR-15b-5p hsa-miR-16-5p hsa-miR-17-5p hsa-miR-195-5p hsa-miR-19a-3p hsa-miR-19b-3p hsa-miR-20a-5p hsa-miR-20b-5p hsa-miR-3122 hsa-miR-3153 hsa-miR-320a-3p hsa-miR-3606-5p hsa-miR-369-3p hsa-miR-374a-5p hsa-miR-374b-5p hsa-miR-378a-3p hsa-miR-3913-5p hsa-miR-410-3p hsa-miR-424-5p hsa-miR-425-5p
hsa-miR-4462 hsa-miR-450a-1-3p hsa-miR-450b-5p hsa-miR-4524a-5p hsa-miR-4524b-5p hsa-miR-4668-5p hsa-miR-4753-5p hsa-miR-484 hsa-miR-495-3p hsa-miR-497-5p hsa-miR-503-5p hsa-miR-505-5p hsa-miR-519d-3p hsa-miR-5688 hsa-miR-5692b hsa-miR-5692c hsa-miR-646 hsa-miR-6513-5p hsa-miR-6733-5p hsa-miR-6739-5p hsa-miR-6768-3p hsa-miR-6838-5p hsa-miR-7-1-3p hsa-miR-7-2-3p hsa-miR-8062
hsa-miR-8079 hsa-miR-887-5p hsa-miR-921 hsa-miR-93-5p hsa-miR-95-5p
